BRCA1
Homo sapiens, Harmonizome dataset Hub Proteins Protein-Protein Interactions

breast cancer 1, early onset. This gene encodes a nuclear phosphoprotein that plays a role in maintaining genomic stability, and it also acts as a tumor suppressor. The encoded protein combines with other tumor suppressors, DNA damage sensors, and signal transducers to form a large multi-subunit protein complex known as the BRCA1-associated genome surveillance complex (BASC). This gene product associates with RNA polymerase II, and through the C-terminal domain, also interacts with histone deacetylase complexes. This protein thus plays a role in transcription, DNA repair of double-stranded breaks, and recombination. Mutations in this gene are responsible for approximately 40% of inherited breast cancers and more than 80% of inherited breast and ovarian cancers. Alternative splicing plays a role in modulating the subcellular localization and physiological function of this gene. Many alternatively spliced transcript variants, some of which are disease-associated mutations, have been described for this gene, but the full-length natures of only some of these variants has been described. A related pseudogene, which is also located on chromosome 17, has been identified. [provided by RefSeq, May 2009] (NCBI Entrez Gene Database, 672)

Link: http://www.ncbi.nlm.nih.gov/gene/672
Set type: hub protein
Association: protein-hub protein associations from aggregated protein-protein interaction data
Measurement: association by data aggregation

Genes (204):
IFI16, POLR2K, NCK1, JAK1, PRKDC, XRCC1, STAT3, CCR4, UBE2J1, ATR, RBBP7, ACACA, NELFB, UBA1, SMARCC2, RAD51, ELK4, CCND1, XIAP, PALB2, JUND, ATM, CDK7, ATF1, MSH3,
NCOA2, FLNA, PPP1R3A, BRCA1, SRC, ABCC3, NFYA, NBN, GTF2E1, PIAS4, UBB, TP53BP1, MED13, NPM1, ABRAXAS1, SUMO1, BRAP, HDAC1, CHEK2, KAT2A, DNAJA3, RAD23B, NUP133, UBE3A, CREB1,
EP300, SMAD4, MED1, SUMO2, CSNK2A1, CDK4, AR, BARD1, RBL1, CCNA2, JUN, ESR1, DHX9, AKT1, ANTXR1, BLM, ETS1, KPNA1, MYC, CCNE1, MED24, RPL31, UBE2D1, NUP153, BABAM2,
RBL2, WDR48, APLP2, CDS1, TRRAP, TP53, TUBA4A, AURKA, BAP1, CDK8, STAT5A, YY1, CCNA1, MACROH2A1, CASP3, BRCA2, SMARCA2, FANCD2, CHEK1, MRE11, FLI1, UBE2I, MED17, ELK1, CDK5,
MED21, RBBP8, SUPT4H1, FHL2, RFC1, PPP1CA, USF2, MSH6, H2AC20, H4C1, STAT1, JAK2, SMAD3, RNF8, CDK1, HDAC2, TOP2A, MSH2, GTF2F1, TUBB, ZCCHC8, DCLRE1C, UIMC1, PRKCA, CSNK2B,
SMC1A, E2F4, WNT2B, BRCC3, RB1, CLSPN, KPNA2, MRPL39, NMI, CSTF1, CREBBP, TUBG1, ABL1, CDK2, SMARCA4, KPNA6, SUB1, TERF1, E2F1, MAP3K3, VCP, CTBP1, BACH1, XIST, CSTF2,
DEFA1, CCNB1, MAP4K4, RPA1, MDC1, RELA, PPP1CC, TOPBP1, PPP1CB, KIF1B, POLR2A, UBE2D3, CDK16, MNAT1, POU2F1, GSK3B, RAD50, FOXO3, PIAS1, LMO4, GTF2H4, ARNT, ZNF350, ORC3, H2AX,
PEG3, SMARCC1, SP1, GFI1B, NUFIP1, H3C14, UBE2L3, XRCC5, MLH1, NFKB1, SUPT5H, BRD7, BRIP1, SMARCB1, PIK3R1, ORC2, RBBP4, SMAD2, CTCFL, PSAP, NCOA3, NUP188, SMARCD2, UBC, JUNB,
HSPA8, MED23, TERF2, FANCA
